Gene list: Turcot syndrome
Species: Homo sapiens
Database: Enrichr library Rare Diseases GeneRIF Gene Lists
Set type: genes associated with a disease
Resource: https://www.ncbi.nlm.nih.gov/gene/about-generif

Genes (18):
POLD1, SMARCA2, MSH3, APC, SUFU, AXIN1, MSH2, ARID1A, AKT1, MLH1, MSH6, SMARCA4, POLE, PMS2, CTNNB1, CD274, CDX2, MUTYH
